# GOBP_VITAMIN_TRANSMEMBRANE_TRANSPORT

Organism: Homo sapiens
Source: MSigDB 2026.2.Hs, GO biological process

vitamin transmembrane transport

Members (19):
ABCC5 GC SLC19A3 SLC5A6 SLC19A4P SLC27A1 SLC25A19 LMBRD1 SLC44A4 SLC19A1 SLC22A1 SCARB1 SLC46A1 SLC22A2 LRP2 SLC23A1 SLC47A1 SLC19A2 SLC23A2

Exact source: GO:0035461
